# CLOFIBRATE

Organism: Homo sapiens
Source: DGIdb

Targets (15):
- CDK1 (cyclin dependent kinase 1): DTC
- TP53 (tumor protein p53): DTC
- CYP1A2 (cytochrome P450 family 1 subfamily A member 2): DTC
- LPL (lipoprotein lipase): TTD
- CYP2D6 (cytochrome P450 family 2 subfamily D member 6 (gene/pseudogene)): DTC
- SLC2A4 (solute carrier family 2 member 4): NCI
- FABP1 (fatty acid binding protein 1): NCI
- JUN (Jun proto-oncogene, AP-1 transcription factor subunit): DTC
- PPARA (peroxisome proliferator activated receptor alpha): agonist; ChEMBL, GuideToPharmacology, TEND, TdgClinicalTrial
- CFL1 (cofilin 1): DTC
- SLCO1B1 (solute carrier organic anion transporter family member 1B1): NCI
- CYP3A4 (cytochrome P450 family 3 subfamily A member 4): DTC
- SCD (stearoyl-CoA desaturase): NCI
- CYP2C19 (cytochrome P450 family 2 subfamily C member 19): DTC
- CYP4F2 (cytochrome P450 family 4 subfamily F member 2): PharmGKB
